Set: ARSENIC TRIOXIDE
Species: Homo sapiens
Database: Harmonizome dataset DGIdb Drug Targets 2026
Link: https://dgidb.org/results?searchType=drug&searchTerms=ARSENIC TRIOXIDE
Set type: drug
Association: protein-drug associations by data aggregation and curation
Measurement: association by data aggregation

Genes (26):
PML, MT1A, GSTO1, TXNRD2, EPO, TXNRD1, SMO, MYCN, IKBKB, CDKN1A, FAS, SERPINE1, TERT, DNMT1, BIRC5, HSPA4, MAPK10, IL6, CCND1, JUN, RARA, BDNF, MAPK3, FGFR1, FLT3,
MAPK1
